Organism: Homo sapiens
Source: Harmonizome dataset TargetScan Predicted Conserved microRNA Targets
Set type: microRNA
Association: target gene-microRNA associations predicted using conserved miRNA seed sequences
Measurement: association by computational motif search

Genes (198):
DENND11, ZEB2, PMP2, RBM27, MICU2, HOXA9, BCLAF3, MON1B, NTNG1, ZBTB20, ASIC1, PHF19, ZNF260, MCMBP, AIP, POLR1C, TAF9B, PIP5K1B, ABHD17B, THAP4, DENND6A, ARHGAP35, KAT7, BHLHE40, COL4A1,
PKN1, PPP3CA, PRKAA1, RGS3, CASK, CASC3, DNAJC5B, USP15, SPOPL, PPFIA1, NUP58, GID4, SPAST, ZNF770, ZNF236, AGFG1, VASN, NCOA1, RCSD1, ZG16, RBM20, INSYN2A, BZW1, KLHDC10, TGFB2,
DCUN1D5, SNRPB2, DHX40, NTRK2, GMCL1, ZDHHC23, AMN1, ZNF205, DYNLT3, TRAF3, EEIG2, NDFIP1, ZNF417, BCL11A, BAMBI, ADRA2A, CC2D1B, SYNM, TPP2, DDRGK1, PBXIP1, TFRC, CDV3, TAFA2, SOX9,
RBBP5, INTS6, NEO1, CLASP1, NAA40, SELENOT, SIK1, STAG1, TRAPPC8, NSD2, PIAS3, TENM2, ILDR2, PDE7B, ERP44, GALNT4, POC1B-GALNT4, NPTX2, PMEPA1, PAQR7, SYT7, FNDC5, PTER, SIGMAR1, THRAP3,
BICRA, KALRN, OTUD4, MAPK14, SEMA5A, MGST2, TMOD2, DSEL, CDC25B, SAMD4B, PRDM15, YRDC, NPNT, THAP2, GJC1, NAMPT, CBX5, SEMA4F, ZC3H10, ATF7, ENAH, CCDC85C, CDHR3, ARID4B, SMAD4,
DCAF8, CDC42BPA, DIXDC1, SH2B3, PCYT1B, TNPO2, MED13L, ICMT, PPP1R16B, MBD6, GJB1, STXBP4, ATG16L2, FLT3, PICK1, PTPRE, C16orf90, ACVR1B, EBF3, SOX11, ARFGEF2, UBE3B, FAM222A, EML1, DUSP9,
HAP1, NLK, LSMEM2, FGF1, TIMP2, ANKRD52, SIDT2, SGTB, SYP, IFT70A, SAMD4A, FRMD4A, ALG2, UBN2, TRIM46, NT5DC3, CRTC3, GRIN1, ZNF275, UBE2Q1, REST, CBL, SLC22A23, SYT14, DNAJB2,
USP13, VAPA, NCS1, AAK1, PAX6, TMED5, PLCB3, ELAVL3, POU2AF1, ERGIC1, MTHFR, CSRNP3, NEXMIF, FBXO41, TMEM245, PRKCE, CLCN5, ZDHHC9, NECTIN1, KPNA6, HDAC4, LEPROTL1, GCNT1

Gene list: hsa-miR-3142
Link: http://www.targetscan.org/cgi-bin/targetscan/vert_70/targetscan.cgi?mirg=hsa-miR-3142
